procollagen glucosyltransferase activity
Canis lupus familiaris, Gene Ontology annotations

Catalysis of the reaction: UDP-glucose + 5-(D-galactosyloxy)-L-lysine-procollagen = UDP + 1,2-D-glucosyl-5-D-(galactosyloxy)-L-lysine-procollagen.

Identifier: GO:0033823
Parent terms: is a glucosyltransferase activity; is a catalytic activity, acting on a protein
Aspect: molecular function
Evidence codes: IEA electronic annotation

Genes annotated directly (1):
- PLOD3 (procollagen-lysine,2-oxoglutarate 5-dioxygenase 3): enables, IEA
